Organism: Homo sapiens
Source: Enrichr library Tabula Sapiens
Set type: marker genes of a cell type
Resource: https://tabula-sapiens-portal.ds.czbiohub.org/

Genes (100):
B2M, BTG1, CD69, CXCR4, DDX5, EEF1A1, EEF1B2, EIF1, FAU, FOS, H3-3B, HLA-B, HLA-E, IL7R, MT-ATP6, MT-CO1, MT-CO2, MT-CO3, MT-CYB, MT-ND1, MT-ND2, MT-ND3, MT-ND4, MT-ND4L, MT-ND5,
MT-ND6, NACA, PTMA, RACK1, RPL10A, RPL11, RPL12, RPL13A, RPL14, RPL15, RPL18, RPL18A, RPL19, RPL21, RPL23A, RPL26, RPL27, RPL27A, RPL28, RPL29, RPL3, RPL30, RPL32, RPL34, RPL35,
RPL35A, RPL36, RPL37, RPL37A, RPL38, RPL39, RPL41, RPL5, RPL6, RPL7A, RPL8, RPL9, RPLP1, RPLP2, RPS11, RPS13, RPS14, RPS15, RPS15A, RPS16, RPS18, RPS19, RPS2, RPS20, RPS21,
RPS23, RPS24, RPS25, RPS26, RPS27, RPS27A, RPS28, RPS29, RPS3, RPS3A, RPS4X, RPS5, RPS6, RPS7, RPS8, RPS9, RPSA, S100A4, TMSB10, TMSB4X, TPT1, TSC22D3, TXNIP, UBA52, ZFP36L2

Gene list: Kidney-cd4-positive Helper T Cell
